ndufs4
Homo sapiens, Harmonizome dataset GeneRIF Biological Term Annotations

NADH dehydrogenase (ubiquinone) Fe-S protein 4, 18kDa (NADH-coenzyme Q reductase). This gene encodes an accessory subunit of the mitochondrial membrane respiratory chain NADH dehydrogenase (Complex I), or NADH:ubiquinone oxidoreductase, the first multi-subunit enzyme complex of the mitochondrial respiratory chain. Complex I plays a vital role in cellular ATP production, the primary source of energy for many crucial processes in living cells. It removes electrons from NADH and passes them by a series of different protein-coupled redox centers to the electron acceptor ubiquinone. In well-coupled mitochondria, the electron flux leads to ATP generation via the building of a proton gradient across the inner membrane. Complex I is composed of at least 41 subunits, of which 7 are encoded by the mitochondrial genome and the remainder by nuclear genes. [provided by RefSeq, Jul 2008] (NCBI Entrez Gene Database, 4724)

Set type: biological term
Association: gene-biological term associations from literature-supported statements describing functions of genes
Measurement: association by literature curation

Genes (3):
NDUFAF2, NDUFS1, NDUFS4
